# Factor VII deficiency

Organism: Homo sapiens
Source: Enrichr library Rare Diseases AutoRIF Gene Lists
Set type: genes associated with a disease
Resource: https://amp.pharm.mssm.edu/geneshot/

Genes (189):
ABCC6, ACD, ACE, ADA, ADAMTS13, AFF4, AGA, AHCY, AKT1, APC, APOB, APOBEC3G, APOBEC3H, APOE, ARC, ARNT, ASL, ATP11A, BAD, BAX, BDNF, BLM, BMAL1, BOLL, C4B,
C5, C5AR1, C6, CA2, CAD, CADPS, CADPS2, CAPS2, CBS, CCL11, CCL2, CCL4, CCR5, CD19, CD4, CD44, CD46, CDK9, CDKN1B, CFTR, CHUK, COIL, CTLA4, CTSL, CUL4A,
CYP1A1, CYP2C9, DAPK1, DAPK2, DNAJA3, DYM, EFNB2, EGF, EGR1, ELL, ELL3, EMB, ERCC5, ETS1, F10, F11, F12, F2, F5, F7, F8, F9, FCGR2B, FEV, FGA,
FGB, FGF2, FGFR3, FGG, FGR, FRG1, FRG2, FURIN, FUT4, FUT7, G6PD, GAN, GGCX, GHRH, GLA, GUSB, HABP2, HBD, HDC, HGF, HMOX1, HNF4A, HP, IDUA, IGF2R,
IHH, IL10, IL18, INA, INS, IRF2, IRF7, JAK1, JAK2, KIT, KLF11, LAMP1, LAT, LDLR, LIF, LMAN1, LOX, LPL, M6PR, MAG, MAL, MALL, MAP1LC3B, MARCO, MARS1,
MCF2L, MCFD2, MGP, MLX, MOS, MPO, MSC, MTHFR, MYC, NOS2, OAT, OTC, PCID2, PDGFB, PF4, PGD, PI3, PIP, PLG, PML, POLE, POLI, POR, PRKN, PROCR,
PROZ, PTEN, PTH, PTPRC, PTS, RAN, RELA, REN, RHD, RHO, SCD, SCT, SERPINA1, SERPINA10, SERPINA5, SERPING1, SHBG, SP1, SRI, STAC, STAT1, STAT3, STAT4, TARS1, TAT,
TES, TF, TFF3, TFPI, TG, TGFB1, TKT, TLE5, TNF, TTPA, TYK2, TYR, VKORC1, VWF
